Cell type: Hormone sensing progenitor, Mammary gland
Species: Mus musculus
Database: CellMarker 2.0
Papers: Differentiation dynamics of mammary epithelial cells revealed by single-cell RNA sequencing. Nature communications 2017 (PMID 29225342)
Tissue: Mammary gland
Condition: normal

Marker genes (8):
- Prlr (prolactin receptor): single-cell sequencing (PMID 29225342)
- Cited1 (Cbp/p300-interacting transactivator with Glu/Asp-rich carboxy-terminal domain 1): single-cell sequencing (PMID 29225342)
- Aldh1a3 (aldehyde dehydrogenase family 1, subfamily A3): single-cell sequencing (PMID 29225342)
- Kit (Kit proto-oncogene receptor tyrosine kinase): single-cell sequencing (PMID 29225342)
- Cd14 (CD14 antigen): single-cell sequencing (PMID 29225342)
- S100a6 (S100 calcium binding protein A6 (calcyclin)): single-cell sequencing (PMID 29225342)
- Esr1 (estrogen receptor 1 (alpha)): single-cell sequencing (PMID 29225342)
- Pgr (progesterone receptor): single-cell sequencing (PMID 29225342)
